voltage-gated potassium channel activity involved in cardiac muscle cell action potential repolarization
Homo sapiens, miEAA, miRPathDB GO Molecular function mature

microRNAs (4):
- hsa-miR-133a-3p
- hsa-miR-3139
- hsa-miR-708-5p
- hsa-miR-28-5p
